EEF1G (Homo sapiens): relations recorded in MSigDB transcription factor motif sets

EEF1G has its expression controlled by ESRRA; LEF1; MAZ; PAX4; SP1.